# Axonemal dynein complex

Organism: Homo sapiens
Source: Enrichr library Jensen COMPARTMENTS
Set type: proteins located in a subcellular compartment
Resource: http://compartments.jensenlab.org/

Genes (13):
DNAH1, DNAH17, DNAH2, DNAH5, DNAH6, DNAH7, DNAH8, DNAI1, DNAI2, DNALI1, DYNC2LI1, NME8, ODAD1
